Organism: Sus scrofa
Source: Gene Ontology annotations
Aspect: biological process
Evidence codes: IBA biological aspect of ancestor; IEA electronic annotation; ISS sequence or structural similarity

Genes annotated directly (2):
- RSAD2 (radical S-adenosyl methionine domain containing 2): involved in, IEA; ISS
- SERGEF: involved in, IBA; IEA

Genes annotated directly: involved in, IEA (10):
DRD4 APOE ERP29 RHBDF1 HMGCR INS RHBDF2 FRMD4A ADTRP DRD3

Further genes annotated to more specific terms (18):
- NR1H3 (nuclear receptor subfamily 1 group H member 3)
- ABCC8 (ATP binding cassette subfamily C member 8)
- PIM3 (Pim-3 proto-oncogene, serine/threonine kinase)
- GHRL (ghrelin and obestatin prepropeptide)
- ADRA2A (adrenoceptor alpha 2A)
- IRS1 (insulin receptor substrate 1)
- SRRM3 (serine/arginine repetitive matrix 3)
- OPRM1 (opioid receptor mu 1)
- CHGA (chromogranin A)
- KCNJ11 (potassium inwardly rectifying channel subfamily J member 11)
- RAB11FIP3 (RAB11 family interacting protein 3)
- F1RTW1
- SIRT4 (sirtuin 4)
- CCN3 (cellular communication network factor 3)
- FOXO1 (forkhead box O1)
- KCNB1 (potassium voltage-gated channel subfamily B member 1)
- F2R (coagulation factor II thrombin receptor)
- INHBB (inhibin subunit beta B)

GO term: negative regulation of protein secretion
Any process that stops, prevents, or reduces the frequency, rate or extent of the controlled release of a protein from a cell.
Identifier: GO:0050709
Synonyms: down regulation of protein secretion; down-regulation of protein secretion; downregulation of protein secretion
Parent terms: is a regulation of protein secretion; is a negative regulation of protein transport; is a negative regulation of secretion by cell
Regulates: negatively regulates protein secretion
Child terms with annotated genes: negative regulation of insulin secretion (14); negative regulation of Wnt protein secretion (1); negative regulation of adiponectin secretion (1); negative regulation of secretion of lysosomal enzymes (1); negative regulation of renin secretion into blood stream (1)
